# cellular response to unfolded protein (GO:0034620)

Organism: Caenorhabditis elegans
Source: WormEnrichr library Coexpression Predicted GO Biological Process 2018
Set type: genes predicted for the term from their co-expression with genes already linked to it

Genes (200):
abcf-3, pad-1, znfx-1, sec-16A.1, gon-2, hpo-29, pph-5, hecd-1, dhhc-8, taf-6.2, tra-1, algn-7, tsn-1, Y54E2A.4, mrp-7, uba-2, scc-2, nol-6, F55F10.1, cls-2, qars-1, tars-1, msh-6, smgl-1, hsp-6,
farl-11, acly-1, disl-2, dnj-13, hsp-1, luc-7L3, ddl-3, Y48C3A.20, trpp-8, mrps-15, erfa-3, haf-6, R06F6.8, pmr-1, ears-1, csr-1, vps-18, hsp-90, Y54E10A.11, prmt-5, sti-1, cogc-1, xpo-3, hsp-60, cdc-48.2,
daf-2, T04A8.7, par-4, nsun-2, npp-3, let-765, fars-1, cand-1, cnt-1, mppa-1, pigw-1, hsp-4, kars-1, cogc-4, tsg-101, dhc-1, pigk-1, Y57A10A.31, vps-11, acly-2, cua-1, ipla-1, sec-23, agef-1, sel-2,
tat-5, uso-1, eelo-2, emb-8, ama-1, pezo-1, hrde-1, cars-1, Y59C2A.2, depd-5, sec-31, nuo-5, rle-1, imb-3, gap-3, psme-4, marc-6, spg-7, ccct-1, gex-3, sdha-2, copb-2, letm-1, cra-1, Y119D3B.14,
rpn-2, Y92H12BL.1, tat-3, vps-16, haf-3, qns-1, vps-13D, tpp-2, prg-1, vps-54, ints-1, apc-17, eel-1, top-3B, atl-1, ntl-3, gmps-1, ech-5, tufm-2, eif-3.B, tftc-1, atad-3, skih-2, ttc-7, Y41D4A.4,
ssl-1, rod-1, chc-1, Y53C12B.1, pgm-1, iars-2, rpn-1, gsy-1, phka-1, epg-5, copb-1, F44E7.4, abce-1, tufm-1, pifk-1A, lpd-3, rde-12, coq-8, snrp-200, pod-2, agl-1, dyci-1, rrf-3, nmy-2, copg-1,
Y45F10D.7, phkb-1, ppgn-1, glna-1, mel-28, copa-1, iars-1, zyg-8, ego-2, clh-6, zyg-9, gcn-1, cept-2, K02F3.2, ubr-1, snf-6, laf-1, nprt-1, fbf-2, wrn-1, fln-1, men-1, srpa-72, egl-45, npp-6,
rha-2, xpd-1, cul-3, sep-1, cox-15, map-2, alkb-8, elo-3, met-2, let-711, vars-1, npp-9, fkb-6, sqv-6, mdt-17, F46B6.6, cmtr-1, wars-1, vbh-1, sart-3, npp-14, rme-8, mars-1, uba-1, epg-3
